Crotalus viridis viridis: curated Gene Ontology annotations
Source: UniProt-GOA
Evidence codes: EXP inferred from experiment; IDA direct assay; ISS sequence or structural similarity; NAS non-traceable author statement

A2-type glycerophospholipase activity (molecular function, GO:0004623)
- Q71QE8 (Basic phospholipase A2 Cvv-N6): enables, EXP PMID:15032748; enables, EXP PMID:12623078

heterotrimeric G-protein binding (molecular function, GO:0032795)
- P85024 (Bradykinin inhibitor peptide): enables, IDA PMID:16277978

receptor antagonist activity (molecular function, GO:0048019)
- P85024: enables, NAS PMID:16277978

toxin activity (molecular function, GO:0090729)
- P85024: enables, IDA PMID:16277978

venom-mediated inhibition of voltage-gated potassium channel activity (biological process, GO:0044562)
- P63175 (Myotoxin-2): involved in, ISS in interaction with taxon 40674 PMID:22498659
- P63176 (Myotoxin-3): involved in, ISS in interaction with taxon 40674 PMID:22498659
- P01476 (Myotoxin-A): involved in, ISS in interaction with taxon 40674 PMID:22498659

venom-mediated suppression of bradykinin-dependent vasodilation (biological process, GO:0140163)
- P85024: involved in, IDA PMID:16277978

extracellular region (cellular component, GO:0005576)
- P85024: located in, IDA PMID:16277978
- P63175: located in, EXP PMID:2253781
- P63176: located in, EXP PMID:2253781
- P01476: located in, EXP PMID:570412
- P31987 (Disintegrin viridin): located in, EXP PMID:8419314

mitochondrial inner membrane (cellular component, GO:0005743)
- MT-CYB (Cytochrome b): located in, ISS
